N-acyltransferase activity (GO:0016410)
Danio rerio, FishEnrichr library GO Molecular Function 2018

Set type: genes annotated to a Gene Ontology molecular function

Genes (19):
cers1, cers2a, cers2b, cers3a, cers3b, cers4a, cers4b, cers5, cers6, gnpnat1, naa50, nmt1a, nmt1b, nmt2, sat1a.1, sat1b, sat2a.2, sat2b, si:dkey-19b23
